Organism: Homo sapiens
Source: Gene Ontology annotations
Aspect: molecular function
Evidence codes: IBA biological aspect of ancestor; IPI physical interaction

Genes annotated directly (4):
- TIRAP (TIR domain containing adaptor protein): enables, IPI with TLR2 PMID:19509286; IBA
- TLR1: enables, IPI with TLR2 PMID:16880211; IBA
- TLR10: enables, IBA
- TLR6: enables, IPI with TLR2 PMID:16880211; IBA

Complexes and other annotated entities (1):
- Amyloid-beta protein 42 oligomeric complex: enables, IPI with TLR2 (occurs in microglial cell) PMID:22198949; IPI with UniProtKB:Q9QUN7 (occurs in microglial cell) PMID:22198949

GO term: Toll-like receptor 2 binding
Binding to a Toll-like 2 protein, a pattern recognition receptor that binds microbial pattern motifs to initiate an innate immune response.
Identifier: GO:0035663
Synonyms: TLR2 binding
Parent terms: is a Toll-like receptor binding
